Organism: Saccharomyces cerevisiae S288C
Source: Saccharomyces Genome Database phenotype annotations

Genes whose perturbation gives this phenotype (1):
- LAP3 (bleomycin hydrolase): null, classical genetics PMID:16769724

Phenotype: resistance to chemicals: decreased (homocysteine)
Parent terms: is a resistance to chemicals: decreased
